Organism: Homo sapiens
Source: DSigDB
Evidence: PubChem bioassay activity

Targets (1):
- HTR1E (5-hydroxytryptamine receptor 1E)

Compound: 5-Fluorotryptamine
